Organism: Homo sapiens
Source: Enrichr library Rummagene signatures
Set type: gene sets mined from supplementary tables of open-access papers
Resource: https://rummagene.com/

Labelled down (18):
- THRSP (thyroid hormone responsive)
- WIF1 (Wnt inhibitory factor 1)
- PDE11A (phosphodiesterase 11A)
- ARMCX5-GPRASP2 (ARMCX5-GPRASP2 readthrough)
- GNB3 (G protein subunit beta 3)
- LRRC69 (leucine rich repeat containing 69)
- SCGB1C2 (secretoglobin family 1C member 2)
- HSPH1 (heat shock protein family H (Hsp110) member 1)
- LCOR (ligand dependent nuclear receptor corepressor)
- MYOC (myocilin)
- GPRASP2 (G protein-coupled receptor associated sorting protein 2)
- HSPA1B (heat shock protein family A (Hsp70) member 1B)
- CXCL14 (C-X-C motif chemokine ligand 14)
- LSAMP (limbic system associated membrane protein)
- SCGB1C1 (secretoglobin family 1C member 1)
- NAP1L5 (nucleosome assembly protein 1 like 5)
- CACNA1S (calcium voltage-gated channel subunit alpha1 S)
- H1-3 (H1.3 linker histone, cluster member)

Set: PMC7060963-395 2020 784 MOESM3 ESM.xlsx-CH DOWN-Gene ID
Study: PMC7060963
